microRNA set: NONHSAG054127
Species: Homo sapiens
Database: miEAA, NPInter mature

microRNAs (3):
hsa-miR-370-3p, hsa-miR-376a-3p, hsa-miR-376b-3p
